# MP_MUSCULAR_ATROPHY

Organism: Mus musculus
Source: MSigDB 2026.2.Mm, Mammalian Phenotype Ontology

acquired diminution of muscle tissue associated with wasting as from death and reabsorption of cells, diminished cellular proliferation, decreased cellular volume, pressure, ischemia, malnutrition, reduced function or malfunction, or hormonal changes; occurs with age, immobilization, weightlessness, malnutrition or denervation

Members (98):
- Acta1 (actin alpha 1, skeletal muscle)
- Afg3l2 (AFG3-like AAA ATPase 2)
- Agrn (agrin)
- Als2 (alsin Rho guanine nucleotide exchange factor)
- Anxa11 (annexin A11)
- Ar (androgen receptor)
- Arhgap1 (Rho GTPase activating protein 1)
- Asah1 (N-acylsphingosine amidohydrolase 1)
- B4gat1 (beta-1,4-glucuronyltransferase 1)
- Barx2 (BarH-like homeobox 2)
- Bub1b (BUB1B, mitotic checkpoint serine/threonine kinase)
- Casq1 (calsequestrin 1)
- Ccn3 (cellular communication network factor 3)
- Cd86 (CD86 antigen)
- Cfap276 (cilia and flagella associated protein 276)
- Chrne (cholinergic receptor, nicotinic, epsilon polypeptide)
- Clcc1 (chloride channel CLIC-like 1)
- Clp1 (CLP1, cleavage and polyadenylation factor I subunit)
- Col13a1 (collagen, type XIII, alpha 1)
- Cox6a1 (cytochrome c oxidase subunit 6A1)
- Cth (cystathionine gamma lyase)
- Cyp11a1 (cytochrome P450, family 11, subfamily a, polypeptide 1)
- Des (desmin)
- Dhtkd1 (dehydrogenase E1 and transketolase domain containing 1)
- Dmd (dystrophin, muscular dystrophy)
- Dnajb4 (DnaJ heat shock protein family (Hsp40) member B4)
- Dnm2 (dynamin 2)
- Dock3 (dedicator of cyto-kinesis 3)
- Dst (dystonin)
- Eif3f (eukaryotic translation initiation factor 3, subunit F)
- Epg5 (ectopic P-granules 5 autophagy tethering factor)
- Ewsr1 (Ewing sarcoma breakpoint region 1)
- Fbxo32 (F-box protein 32)
- Gaa (glucosidase, alpha, acid)
- Gan (giant axonal neuropathy)
- Gars1 (glycyl-tRNA synthetase 1)
- H6pd (hexose-6-phosphate dehydrogenase (glucose 1-dehydrogenase))
- Hat1 (histone aminotransferase 1)
- Hexb (hexosaminidase B)
- Hgs (HGF-regulated tyrosine kinase substrate)
- Hnf1a (HNF1 homeobox A)
- Hoxb2 (homeobox B2)
- Hoxc10 (homeobox C10)
- Hspb8 (heat shock protein family B (small) member 8)
- Htra2 (HtrA serine peptidase 2)
- Ighmbp2 (immunoglobulin mu DNA binding protein 2)
- Itga7 (integrin alpha 7)
- Ky (kyphoscoliosis peptidase)
- Lamc1 (laminin, gamma 1)
- Ldb3 (LIM domain binding 3)
- Lmna (lamin A)
- Lmod3 (leiomodin 3 (fetal))
- Ltn1 (listerin E3 ubiquitin protein ligase 1)
- Magel2 (MAGE family member L2)
- Mdga2 (MAM domain containing glycosylphosphatidylinositol anchor 2)
- Morc2a (microrchidia 2A)
- Mtm1 (X-linked myotubular myopathy gene 1)
- Mtmr14 (myotubularin related protein 14)
- Myh4 (myosin, heavy polypeptide 4, skeletal muscle)
- Ndnf (neuron-derived neurotrophic factor)
- Ndrg1 (N-myc downstream regulated gene 1)
- Nemf (nuclear export mediator factor)
- Notch3 (notch 3)
- Ntf3 (neurotrophin 3)
- Orai1 (ORAI calcium release-activated calcium modulator 1)
- Pabpn1 (poly(A) binding protein, nuclear 1)
- Parl (presenilin associated, rhomboid-like)
- Pcdha9 (protocadherin alpha 9)
- Pla2g6 (phospholipase A2, group VI)
- Plaa (phospholipase A2, activating protein)
- Psap (prosaposin)
- Rb1 (RB transcriptional corepressor 1)
- Ret (ret proto-oncogene)
- Rrm2b (ribonucleotide reductase M2 B (TP53 inducible))
- Scn4a (sodium channel, voltage-gated, type IV, alpha)
- Scn8a (sodium channel, voltage-gated, type VIII, alpha)
- Scyl1 (SCY1-like 1 (S. cerevisiae))
- Selenon (selenoprotein N)
- Sgcb (sarcoglycan, beta (dystrophin-associated glycoprotein))
- Slc18a3 (solute carrier family 18 (vesicular monoamine), member 3)
- Slc6a6 (solute carrier family 6 (neurotransmitter transporter, taurine), member 6)
- Slc6a8 (solute carrier family 6 (neurotransmitter transporter, creatine), member 8)
- Tardbp (TAR DNA binding protein)
- Tbce (tubulin-specific chaperone E)
- Tcap (titin-cap)
- Tnnt1 (troponin T1, skeletal, slow)
- Trim63 (tripartite motif-containing 63)
- Trp53 (transformation related protein 53)
- Ttn (titin)
- Ttpa (tocopherol (alpha) transfer protein)
- Usp14 (ubiquitin specific peptidase 14)
- Usp19 (ubiquitin specific peptidase 19)
- Vapb (vesicle-associated membrane protein, associated protein B and C)
- Vegfa (vascular endothelial growth factor A)
- Vps54 (VPS54 GARP complex subunit)
- Wasf1 (WASP family, member 1)
- Zdhhc13 (zinc finger, DHHC domain containing 13)
- Zfp106 (zinc finger protein 106)

Exact source: MP:0002269
